# PRDM16 (PR/SET domain 16)

Organism: Homo sapiens
Source: ChEA3 tissue library, skin
Content: genes co-expressed with the factor in samples of this tissue

Co-expressed genes (300):
RSPH10B, TBC1D30, RP11-515E23.1, RP11-570L14.1, RSPH10B2, RP5-961K14.2, SLC22A9, STKLD1, ERN2, CD22, LRRC37A7P, TMEM210, CATSPERG, DNAJB13, E2F3P2, CEP126, CFAP221, EPHA10, BCL2L14, SMIM31, AC073072.1, RP13-198D9.4, NSRP1, LRRC36, ADAM29,
SANBR, DCDC1, EFCAB10, AP001052.1, CFHR1, DIRAS2, ATP1A4, IGHVII-20-3, CTRC, DMBX1, GFI1B, IL40, HOATZ, AOC4P, CFAP70, RHBG, TMEM213, CDHR4, SULT1C4, INGX, DNAH3, RP11-339B9.1, BPIFB1, AC007347.1, FLJ42102,
OLA1P2, SAXO5, LCA5L, LRMDA, LRRIQ1, TMEM236, DRC12, TMCO2, C16orf89, MAST1, ZRSR2, APIP, AC136289.1, LDLRAD1, DOC2A, CYP2B7P, CABP4, CTC-454I21.3, DNAH2, SLC30A2, C5AR1, ANKRD45, AP006285.1, AP006285.2, LRRC10,
RP4-701O16.5, CTD-2521M24.4, CELA2A, SWSAP1, TMEM156, AL354828.2, OR6K1P, CLEC4M, MRPS17P1, RP1L1, C1orf141, ANKUB1, AC069513.1, RPS15AP38, PLEKHS1, HOGA1, AKR1D1, CFAP74, TTLL10, RP11-52B19.10, KIF19, DNAH7, SNTN, TRIM73, AC005086.2,
WDR93, IZUMO2, FAM227A, BMPR1B, CH17-60O17.11, IGHVII-44-2D, AC090154.1, STMND1, NIM1K, CCDC60, HSCB, LRRD1, TMPRSS7, AC129778.2, ZNF157, PRMT8, SEPTIN14, ICA1L, TMEM145, RASSF6, PANO1, AC013399.3, CFAP91, AL645728.1, LILRB1,
RP11-586D19.1, SLC44A4, CCDC159, HCAR1, COL20A1, ECT2L, SLC5A5, RP11-2I17.1, ATP6AP1L, RPS6P20, MYCBPAP, DRC3, SIDT1, PABIR3, LDHBP1, FAM153CP, FBXO43, SIM2, RP3-468K18.5, ZNF969P, SLC34A2, CAPS, SFTPB, ODAD1, PLA2G2C,
AK9, ZNF567, RBM22P2, TTLL2, NWD1, KIF6, HSD17B13, FLACC1, TMC7, CCDC81, RP11-551L14.4, SLC52A1, TMEM266, ECEL1P2, PMCHL2, SLC33A1, RP11-124D2.7, AC004824.1, AC004824.2, CCDC40, ODCP, AC073657.1, CTB-134H23.3, RP11-492D6.3, SEPTIN10P1,
TMEM68, SRR, AC092933.4, COX20P2, AC108059.2, HRG, ABCC6, SPATA17, CFAP299, AKAP7, AGBL4, FBXO36, NOS2P3, LMNTD1, TERB1, GNL2P1, NRBF2P4, PKD2L2, CCDC17, CEACAM22P, RPS24P14, HYDIN, MAGIX, TBX6, SRP19,
SNRPEP7, RP11-270M14.1, AC110926.4, PDZD7, HMGB1P46, RP3-347M6.2, STPG1, KRT18P24, DNAH10, DNAH12, SLC28A2, RP11-639F1.3, ZBBX, CFAP43, CIMIP1, ARMC3, ADGRD2, PTPN2, DRC7, GAPDHP66, AC004953.1, FAM216B, RP11-383G10.3, AC090286.2, HMGN2P23,
RP11-244E17.1, CFAP52, NMUR1, KCNA7, ZNF556, CFAP100, AGBL1, PRR19, DNAI1, TTLL9, AC111200.2, AC093826.1, CFAP126, SPATA31A7, HMGN2P4, CFAP276, RPSAP26, SAXO2, AL365202.1, GINS2, AL353898.1, RP11-624J6.2, SULT2A1, RP11-617J18.1, SPEF2,
SETP3, GPAA1P2, VSIG1, RP11-377K22.2, AC000041.8, CDH17, IL12RB1, ZCCHC4, MROH7-TTC4, IGHVII-30-43, DYDC2, MIXL1, ABHD1, RP11-481N16.1, MS4A8, CR392000.1, IZUMO1, TSPAN19, RP11-346I3.2, TPTE2P2, GUSBP3, SEC14L3, SYNE4, ZNF716, MRNIP,
NKX2-1, DNAI2, DDX20, ZNF713, VWA3A, PHACTR4, AGBL2, C6orf118, C6, RP1, RP11-331G2.6, TTLL6, PTGES3P3, RPS7P14, ANKRD62, AC069542.1, PNLIPRP1, C10orf143, SLC14A2, UBXN10, TMEM232, ASB18, ZNF519P1, RPL29P25, BSND
